Organism: Homo sapiens
Source: HGNC gene groups

Members (19):
RBM17, U2SURP, PUF60, HNRNPA1, U2AF2, U2AF1, RBM10, HNRNPAB, RBM25, CHERP, SF1, DDX46, PRPF40A, SUGP1, CCAR1, THRAP3, SMNDC1, DHX15, RBM5

Further genes annotated to more specific terms (25):
- SNRPD3 (small nuclear ribonucleoprotein D3 polypeptide)
- SNRPN (small nuclear ribonucleoprotein polypeptide N)
- SNRPG (small nuclear ribonucleoprotein polypeptide G)
- SF3A1 (splicing factor 3a subunit 1)
- SNRPC (small nuclear ribonucleoprotein polypeptide C)
- SNRPA (small nuclear ribonucleoprotein polypeptide A)
- SF3B1 (splicing factor 3b subunit 1)
- SNRPB (small nuclear ribonucleoprotein polypeptides B and B1)
- SF3B6 (splicing factor 3b subunit 6)
- SNRPD1 (small nuclear ribonucleoprotein D1 polypeptide)
- SF3B5 (splicing factor 3b subunit 5)
- RNU2-1 (RNA, U2 small nuclear 1)
- SNRPB2 (small nuclear ribonucleoprotein polypeptide B2)
- SNRPA1 (small nuclear ribonucleoprotein polypeptide A')
- PHF5A (PHD finger protein 5A)
- SF3B2 (splicing factor 3b subunit 2)
- SNRPE (small nuclear ribonucleoprotein polypeptide E)
- SF3B3 (splicing factor 3b subunit 3)
- SNRPF (small nuclear ribonucleoprotein polypeptide F)
- SNRPD2 (small nuclear ribonucleoprotein D2 polypeptide)
- SNRNP70 (small nuclear ribonucleoprotein U1 subunit 70)
- RNU1-1 (RNA, U1 small nuclear 1)
- SF3B4 (splicing factor 3b subunit 4)
- SF3A2 (splicing factor 3a subunit 2)
- SF3A3 (splicing factor 3a subunit 3)

Gene group: Spliceosomal A complex
The spliceosomal A complex is an intermediate complex in the assembly of a spliceosome.   The entry of the U2 snRNP to the E complex defines the branch-point and leads to the formation of the A complex. The A complex associates with the U4/U6.U5 tri-snRNP to generate the B complex.
Identifier: HGNC group 1504
Parent terms: subgroup of Major spliceosome
Child terms with annotated genes: U1 small nuclear ribonucleoprotein (12); U2 small nuclear ribonucleoprotein (21)
